Organism: Mus musculus
Source: MSigDB 2026.2.Mm, GO biological process

Members (46):
- Abcc1 (ATP-binding cassette, sub-family C member 1)
- Acox1 (acyl-Coenzyme A oxidase 1, palmitoyl)
- Apoa4 (apolipoprotein A-IV)
- Cat (catalase)
- Ctns (cystinosis, nephropathic)
- Cyba (cytochrome b-245, alpha polypeptide)
- Cybb (cytochrome b-245, beta polypeptide)
- Cycs (cytochrome c, somatic)
- Cyct (cytochrome c, testis)
- Cyp1a1 (cytochrome P450, family 1, subfamily a, polypeptide 1)
- Cyp1a2 (cytochrome P450, family 1, subfamily a, polypeptide 2)
- Duox1 (dual oxidase 1)
- Duox2 (dual oxidase 2)
- Duoxa1 (dual oxidase maturation factor 1)
- Duoxa2 (dual oxidase maturation factor 2)
- Fyn (Fyn proto-oncogene, Src family tyrosine kinase)
- Gpx1 (glutathione peroxidase 1)
- Gpx3 (glutathione peroxidase 3)
- Hdac6 (histone deacetylase 6)
- Insr (insulin receptor)
- Mfn2 (mitofusin 2)
- Mpo (myeloperoxidase)
- Mpv17l (Mpv17 transgene, kidney disease mutant-like)
- Mt3 (metallothionein 3)
- Ncf1 (neutrophil cytosolic factor 1)
- Nnt (nicotinamide nucleotide transhydrogenase)
- Nox1 (NADPH oxidase 1)
- Nox4 (NADPH oxidase 4)
- Noxa1 (NADPH oxidase activator 1)
- Park7 (Parkinson disease (autosomal recessive, early onset) 7)
- Pink1 (PTEN induced putative kinase 1)
- Prdx1 (peroxiredoxin 1)
- Prdx2 (peroxiredoxin 2)
- Prdx3 (peroxiredoxin 3)
- Prdx4 (peroxiredoxin 4)
- Prdx5 (peroxiredoxin 5)
- Prdx6 (peroxiredoxin 6)
- Prdx6b (peroxiredoxin 6B)
- Pxdn (peroxidasin)
- Snca (synuclein, alpha)
- Sod1 (superoxide dismutase 1, soluble)
- Sod2 (superoxide dismutase 2, mitochondrial)
- Stat3 (signal transducer and activator of transcription 3)
- Txn1 (thioredoxin 1)
- Txnrd1 (thioredoxin reductase 1)
- Zfp13 (zinc finger protein 13)

Gene list: GOBP_HYDROGEN_PEROXIDE_METABOLIC_PROCESS
hydrogen peroxide metabolic process
Exact source: GO:0042743
